Organism: Schizosaccharomyces pombe
Source: PomBase single-locus phenotype annotations

Genes whose perturbation gives this phenotype (2):
- clr6 (class 1 histone deacetylase Clr6): clr6-1 (amino_acid_mutation, Not assayed or wild type, cell growth assay) PMID:12526748
- pst1 (Clr6 I prime and Rpd3L histone deacetylase complex subunit Pst1): pst1-1 (partial_amino_acid_deletion, Not assayed or wild type, cell growth assay) PMID:12526748

Further genes annotated to more specific terms (6):
- hrp1 (CENP-A chaperone, CHD family Hrp1)
- spt6 (transcription elongation factor Spt6)
- mcl1 (DNA polymerase alpha accessory factor Mcl1)
- clr3 (class 2 histone deacetylase Clr3)
- clr4 (histone lysine H3-K9 methyltransferase (Suv39) Clr4)
- pol1 (DNA-directed DNA polymerase alpha catalytic subunit POL1)

Phenotype: increased histone H4-K12 acetylation at centromere during vegetative growth
A cellular process phenotype observed in the vegetative growth phase of the life cycle in which acetylation of lysine at position 12 of histone H4 in centromeric regions occurs to a greater extent than normal.
Identifier: FYPO:0007306
Synonyms: increased centromeric histone H4K12 acetylation during vegetative growth; increased histone H4K12 acetylation at centromere during vegetative growth
Parent terms: is a increased histone H4 acetylation during vegetative growth
Child terms with annotated genes: increased histone H4-K12 acetylation at centromere outer repeat during vegetative growth (3); increased histone H4-K12 acetylation at centromere central core during vegetative growth (3)
